hsa-miR-147
Homo sapiens, Harmonizome dataset TargetScan Predicted Conserved microRNA Targets

Link: http://www.targetscan.org/cgi-bin/targetscan/vert_70/targetscan.cgi?mirg=hsa-miR-147
Set type: microRNA
Association: target gene-microRNA associations predicted using conserved miRNA seed sequences
Measurement: association by computational motif search

Genes (152):
PDPK1 ZEB2 SPATS2 SYT11 MAP4K3 ZNF677 GPRIN3 RNF130 PPP2R1B TFAP2B AR DAB2 ELAVL4 SERTM1 SNX18 PLEKHS1 CLMP SENP2 FBXO32 NR3C1 B3GNT9 EMP1 ANK3 SYVN1 CHMP7
OXSR1 PAPPA ABCG4 GRID1 CISD3 RAD23B RAB28 KREMEN1 CALM1 RHOG ROBO2 BPNT2 RGS3 MAL2 RAB6B RECK ADIPOR2 JPH4 LHX1 TMEFF2 TANC2 UBE2QL1 TMEM105 PJA2 LSAMP
BRWD3 EEA1 CAMTA1 L3MBTL4 FBXL20 NOL3 ILF3 MPIG6B TRIOBP MNT FBRS SPATA18 PPP3CB CTBP1 DHDDS LRRC8C ZNRF3 KPNA6 COG5 DNMT3A TAGLN2 AGPAT3 JMJD7 NEUROG2 VAPB
RAB40C NEUROD2 NF1 PRIMA1 USH1G TTI1 LHFPL3 PPP2R2A PAX8 ENC1 RORA PMPCB ZBTB4 GRIK3 ANK1 FAM53C LIMD1 MYCL YAF2 CREBBP MYLK2 MICAL3 PGAP4 UBTD1 FBXL14
MBD2 TSPAN2 SHB ZNF641 IPO5 GATC DNAJA2 GPRC5B CAPN6 GRIN3A DLG4 TTC9 ATG14 SSR1 GNE GREM2 TMEM151B PNPLA6 SLC11A2 NFAT5 SIN3A HNRNPUL1 FMNL3 LINC03122 NKAIN1
PTPN11 CREB5 DEDD2 PARVA SPCS3 SPRYD4 TCF4 GRIN2D HTR2C NKD1 PAX2 SLC38A12 CTDSPL SIM2 TBC1D30 SNTB2 LMX1B NLN MARCHF3 CCDC97 MBNL3 KLF12 FNBP1 LPP NUFIP2
PLEKHM3 SOX12
